microtubule cytoskeleton
Candida albicans SC5314, Gene Ontology annotations

The part of the cytoskeleton (the internal framework of a cell) composed of microtubules and associated proteins.

Identifier: GO:0015630
Parent terms: is a cytoskeleton
Child terms with annotated genes: microtubule organizing center (53); spindle (46); microtubule (24); microtubule associated complex (15); cortical microtubule cytoskeleton (2); post-anaphase microtubule array (1)
Aspect: cellular component
Evidence codes: IBA biological aspect of ancestor; IEA electronic annotation

Genes annotated directly (1):
- CAALFM_C111250WA (microtubule-binding protein): located in, IEA

Genes annotated directly: is active in, IBA (12):
CAALFM_C102380CA, SPR28, BUD14, CDC12, CDC10, CDC11, CAALFM_C300530CA, CAALFM_CR04650WA, SPR3, CDC3, CDC4, SEP7

Further genes annotated to more specific terms (88):
- CDC14 (phosphoprotein phosphatase)
- CMD1 (calmodulin)
- DAD2 (Dad2p)
- CAALFM_CR04020CA (centrin)
- DAD1 (Dad1p)
- TUB1 (alpha-tubulin)
- VPS22 (ESCRT-II subunit protein)
- KIP1 (Kip1p)
- CAALFM_CR10190CA (uncharacterized protein)
- CDC5 (polo kinase)
- CDC28 (cyclin-dependent serine/threonine-protein kinase)
- BUB1 (protein kinase)
- DUO1 (Duo1p)
- TUB2 (beta-1 tubulin)
- CAALFM_C600560WA (uncharacterized protein)
- SPC19 (Spc19p)
- CAALFM_C102240WA (karyopherin beta)
- KAR9 (Kar9p)
- DNM1 (dynamin-related GTPase)
- HRR25 (serine/threonine protein kinase)
- CAALFM_C307110WA (uncharacterized protein)
- BFA1 (Bfa1p)
- SMT3 (SUMO family protein)
- ASE1 (Ase1p)
- CAALFM_C201440CA (dynein light chain)
- CAALFM_C702780WA (Ran guanyl-nucleotide exchange factor)
- SPC97
- SEC2 (guanine nucleotide exchange factor)
- CAALFM_C600260WA (ubiquitin-conjugating protein)
- BUB2 (Bub2p)
- MZT1
- TEM1 (Ras family GTPase)
- CAALFM_C205270WA (uncharacterized protein)
- SPC98 (Spc98p)
- CAALFM_C209630CA (uncharacterized protein)
- SPC72
- MYO1 (myosin 1)
- CAALFM_CR10530WA (uncharacterized protein)
- ARP1 (actin-related protein 1)
- IQG1 (Iqg1p)
- CLB4 (B-type cyclin)
- YPT31 (Rab family GTPase)
- NIP100 (Nip100p)
- CAALFM_C307770CA (uncharacterized protein)
- ESP1 (separase)
- CLB2 (B-type cyclin)
- TUB4 (gamma-tubulin)
- STU2
- ASK1 (Ask1p)
- KAR3 (Kar3p)
- CAALFM_C407080CA (uncharacterized protein)
- MAD2 (spindle checkpoint protein)
- MOB1 (Mob1p)
- SOG2 (Sog2p)
- SEC8 (exocyst subunit)
- KIP3 (tubulin-dependent ATPase)
- CAALFM_C112660WA (coiled-coil domain-containing protein)
- DYN1 (dynein heavy chain)
- KIN3 (serine/threonine protein kinase)
- SEC4 (Rab family GTPase)
- CAALFM_C204740CA (uncharacterized protein)
- DAM1 (Dam1p)
- CST20 (mitogen-activated protein kinase kinase kinase kinase)
- CDC15 (serine/threonine protein kinase)
- CDC48 (AAA family ATPase)
- VPS1 (dynamin-like GTPase)
- CAALFM_CR01070WA (uncharacterized protein)
- CSM1
- DAD4 (Dad4p)
- DAD3 (Dad3p)
- BMH1 (14-3-3 family protein)
- CDC55 (protein phosphatase 2A regulatory subunit)
- RPN8 (proteasome regulatory particle lid subunit)
- NUF2 (kinetochore-associated Ndc80 complex subunit)
- MGM1
- CAALFM_C107360WA (uncharacterized protein)
- USO5 (Uso5p)
- IPL1 (aurora kinase)
- SPC34 (Spc34p)
- CAALFM_C504890CA (uncharacterized protein)
- KIP4 (Kip4p)
- KIP2 (Kip2p)
- DBF2 (serine/threonine-protein kinase)
- CDC24 (Rho family guanine nucleotide exchange factor)
- CAALFM_C113690CA (SNAP receptor)
- CAALFM_C102100WA (uncharacterized protein)
- CAALFM_CR07220CA (uncharacterized protein)
- CKA1 (casein kinase 2 catalytic subunit)
